Organism: Homo sapiens
Source: Harmonizome dataset GO Biological Process Annotations 2023
Set type: biological process
Association: gene-biological process associations from curated gene annotations
Measurement: association by literature curation

Genes (106):
NTRK2, PRKN, CTNNB1, LGMN, MAG, AKT1S1, KDM2B, TFAP2B, CRLF1, FZD9, CLN3, POU4F1, FOXQ1, BDNF, NRBP2, CCL3, ISL1, KCNB1, GRN, PINK1, CCL2, ATP13A2, SEMA3E, EGR1, MDK,
PTK2B, GPRASP3, NF1, SNX6, NGF, CDK5, TRIM2, TNF, KIF14, ERBB3, TYRO3, CLU, CNTF, PARK7, NTRK1, PPT1, SIGMAR1, FOXO3, CLCF1, CDK5R1, GRM4, SET, CPEB4, CNTFR, BACE1,
CITED1, EPHA7, NAE1, BAX, APOE, BCL2, PLA2G3, SIX1, MSH2, DDIT3, AGAP2, DKK1, PCSK9, UNC5B, EGLN2, NFATC4, LIG4, FAIM2, RASA1, PPARGC1A, WFS1, NAIP, NUPR1, TGFB3, TFAP2A,
SRPK2, FGF20, GRID2, SOD2, PRNP, UBB, TGFB2, ADAM8, PRKCI, NTF3, IL27RA, EGLN3, FCGR2B, RETREG1, SIX4, SOD1, TOX3, FOXB1, IL6ST, NTF4, GDNF, ATF4, MT3, MEF2C, F2R,
VSTM2L, NSMF, PTPRZ1, TREM2, NDNF, PRKCG

Set: regulation of neuron apoptotic process
Any process that modulates the occurrence or rate of cell death by apoptotic process in neurons. (Gene Ontology, GO_0043523)
Link: http://amigo.geneontology.org/amigo/term/GO_0043523
